Methanobrevibacter oralis: curated Gene Ontology annotations
Source: UniProt-GOA
Evidence codes: IDA direct assay

hydrolase activity, hydrolyzing O-glycosyl compounds (molecular function, GO:0004553)
- MBORA_13990 (Protein-ADP-ribose hydrolase): enables, IDA PMID:39270823

zinc ion binding (molecular function, GO:0008270)
- MBORA_13990: enables, IDA PMID:39270823

protein de-ADP-ribosylation (biological process, GO:0051725)
- MBORA_13990: involved in, IDA PMID:39270823
